C-X-C motif chemokine 12 receptor activity (GO:0038147)
Homo sapiens, miEAA, GO Annotations indirect mature

microRNAs (16):
- hsa-miR-224-5p
- hsa-miR-146a-5p
- hsa-miR-622
- hsa-miR-663a
- hsa-miR-335-5p
- hsa-miR-146a-3p
- hsa-miR-126-3p
- hsa-miR-133b
- hsa-miR-204-5p
- hsa-miR-494-5p
- hsa-miR-139-5p
- hsa-miR-9-5p
- hsa-miR-9-3p
- hsa-miR-26b-5p
- hsa-miR-494-3p
- hsa-miR-150-5p
